Wood mouse herpesvirus: curated Gene Ontology annotations
Source: UniProt-GOA
Evidence codes: IPI physical interaction

protein binding (molecular function, GO:0005515)
- ORF52 (Virion protein G52): enables, IPI with UniProtKB:O41974 PMID:26581985
- ORF57 (Multifunctional expression regulator): enables, IPI with UniProtKB:O41974 PMID:26581985
